# congenital nonprogressive movement disorder with ataxia and eye movement abnormalities

Organism: Homo sapiens
Source: Alliance of Genome Resources disease annotations
Evidence codes: IAGP association of genotype and phenotype

A syndrome characterized by infantile hypotonia, delayed walking with an ataxic or unsteady gait, speech articulation difficulties, and ptosis, strabismus, or gaze palsies that has material basis in heterozygous mutation in the ESRRG gene on chromosome 1q41.

Associated genes (1):
- ESRRG (estrogen related receptor gamma): implicated, IAGP

Identifier: DOID:0070790
Synonyms: CONMAE
Parent terms: is a autosomal dominant disease; is a syndrome
